Organism: Homo sapiens
Source: miEAA, miRTarBase mature

microRNAs (1):
hsa-miR-335-5p

microRNA set: BTBD17
